Organism: Xenopus tropicalis
Source: Gene Ontology annotations
Aspect: molecular function
Evidence codes: IBA biological aspect of ancestor; IEA electronic annotation

Genes annotated directly (1):
- mutyh (mutY DNA glycosylase): enables, IEA; IBA

GO term: purine-specific mismatch base pair DNA N-glycosylase activity
Catalysis of the removal of purines present in mismatches, especially opposite oxidized purines, by cleaving the N-C1' glycosidic bond between the target damaged DNA base and the deoxyribose sugar. The reaction releases a free base and leaves an apurinic (AP) site.
Identifier: GO:0000701
Parent terms: is a mismatch base pair DNA N-glycosylase activity
